Organism: Canis lupus familiaris
Source: Gene Ontology annotations
Aspect: cellular component
Evidence codes: IEA electronic annotation

Genes annotated directly (2):
- DIAPH3 (diaphanous related formin 3): is active in, IEA
- NPHP4 (nephrocystin 4): located in, IEA

Further genes annotated to more specific terms (8):
CACNB2, CACNA1D, CLTC, CPLX3, SH3GL2, DAG1, ATP2B2, BSN

GO term: ribbon synapse
Type of synapse characterized by an electron-dense ribbon, lamella (bar) or spherical body in the presynaptic process cytoplasm.
Identifier: GO:0097470
Synonyms: synapsis fasciolaris
Parent terms: is a synapse
Child terms with annotated genes: cochlear hair cell ribbon synapse (2); photoreceptor ribbon synapse (6)
